autosomal recessive nonsyndromic deafness 63
Mus musculus, Alliance of Genome Resources disease annotations

An autosomal recessive nonsyndromic deafness that is characterized by prelingual onset with severe to profound, stable hearing loss and has material basis in mutation in the LRTOMT gene on chromosome 11q13.

Identifier: DOID:0110515
Synonyms: autosomal recessive deafness 63; AUTOSOMAL RECESSIVE NONSYNDROMIC HEARING LOSS 63; DFNB63; LRTOMT-RELATED CONDITION; LRTOMT-RELATED DISORDERS
Parent terms: is a autosomal recessive nonsyndromic deafness
Evidence codes: IEA electronic annotation; TAS traceable author statement

Associated genes (2):
- Lrrc51 (leucine rich repeat containing 51): implicated via orthology, IEA based on LRTOMT (Hsa)
- Tomt (transmembrane O-methyltransferase): implicated, TAS (Tomt<m1Btlr>) PMID:18794526 | implicated via orthology, IEA based on LRTOMT (Hsa)
